interleukin-8 receptor activity
Rattus norvegicus, Gene Ontology annotations

Combining with interleukin-8 and transmitting the signal from one side of the membrane to the other to initiate a change in cell activity.

Identifier: GO:0004918
Synonyms: IL-8 receptor activity; IL-8R
Parent terms: is a C-X-C chemokine receptor activity
Aspect: molecular function
Evidence codes: ISO sequence orthology

Genes annotated directly (2):
- Cxcr2 (C-X-C motif chemokine receptor 2): enables, ISO
- Cxcr1 (C-X-C motif chemokine receptor 1): enables, ISO
